# lung goblet cell differentiation

Organism: Rattus norvegicus
Source: Gene Ontology annotations
Aspect: biological process
Evidence codes: ISO sequence orthology

The process in which a relatively unspecialized cell acquires specialized features of a lung goblet cell. A goblet cell is a cell of the epithelial lining that produces and secretes mucins.

Genes annotated directly: acts upstream of or within, ISO (4):
- Agr2 (anterior gradient 2, protein disulphide isomerase family member)
- Cmtm6 (CKLF-like MARVEL transmembrane domain containing 6)
- Hoxa5 (homeo box A5)
- Spdef (SAM pointed domain containing ets transcription factor)

Identifier: GO:0060480
Synonyms: pulmonary goblet cell differentiation
Parent terms: is a lung secretory cell differentiation; part of lobar bronchus epithelium development
